Set: Bone marrow_CT2_eosinophil
Species: Homo sapiens
Database: Harmonizome dataset HuBMAP ASCT+B Augmented with RNA-seq Coexpression
Set type: cell type
Association: gene-cell type associations from curated genetic association studies
Measurement: association by various assays and literature curation

Genes (9):
- CCR3 (C-C motif chemokine receptor 3)
- CLC (Charcot-Leyden crystal galectin)
- CPA3 (carboxypeptidase A3)
- GATA2 (GATA binding protein 2)
- HDC (histidine decarboxylase)
- HPGDS (hematopoietic prostaglandin D synthase)
- IL3RA (interleukin 3 receptor subunit alpha)
- IL5RA (interleukin 5 receptor subunit alpha)
- MS4A3 (membrane spanning 4-domains A3)
